Organism: Rattus norvegicus
Source: Alliance of Genome Resources disease annotations
Evidence codes: IEA electronic annotation

Associated genes (1):
- Itpr1 (inositol 1,4,5-trisphosphate receptor, type 1): implicated via orthology, IEA based on ITPR1 (Hsa)

Disease: spinocerebellar ataxia 29
An autosomal dominant cerebellar ataxia that is characterized by progressive ataxia, intellectual disability, dysarthria and ophthalmoplegia, and has material basis in mutation in the ITPR1 gene.
Identifier: DOID:0050978
Synonyms: ACV; aplasia of cerebellar vermis; CEREBELLAR ATAXIA, CONGENITAL NONPROGRESSIVE, AUTOSOMAL DOMINANT; cerebellar ataxia, early-onset, nonprogressive; cerebellar vermis aplasia; CNPCA
Parent terms: is a autosomal dominant cerebellar ataxia
